# NAMALWA HAEMATOPOIETIC AND LYMPHOID TISSUE

Organism: Homo sapiens
Source: Enrichr library Cancer Cell Line Encyclopedia
Set type: genes highly expressed in a cancer cell line relative to other lines
Resource: https://portals.broadinstitute.org/ccle/home

Genes (210):
ABHD16B, ACTL9, ADAR, ADGB, AHDC1, AICDA, AMER1, ANGPTL6, ANKRD34A, ANKRD36BP2, ANP32CP, ARHGAP33, ATP1A3, BACH2, BAZ1B, BEST3, BLK, BMP3, BRSK1, C10orf71, C13ORF41, C20orf96, CALHM4, CARMIL2, CBLN3,
CCDC27, CCDC7, CCL4, CD180, CD19, CD27, CD300LD-AS1, CD48, CD72, CD79A, CD79B, CD80, CD84, CDRT15L2, CELA2A, CFAP299, CFAP97D1, CLEC4A, CLECL1, CNR1, CORO7, CPN2, CSMD1, CYBB, DDN,
DDX17, DMBX1, DTX1, ENTPD2, EPCIP-AS1, FAM53B, FBRS, FBXO39, FCRL5, FCRLA, FGR, FLG2, FMO1, GABARAPL3, GCSAM, GDF2, GPC2, GPR146, GPR18, GPR183, GUCA1A, GUSBP11, HPS4, HRK, IFI44L,
IGHM, IGHV1-69, IGHV3-72, IGKV4-1, IGLL1, IGLL3P, IGLV3-1, IGLV3-19, IGLV4-3, IGLV4-60, IGLV5-45, IGLV6-57, IGLV9-49, IGSF11-AS1, IQSEC1, IRF2BP1, JCHAIN, KCNN3, KLF15, KLHL14, KLRC3, KREMEN2, LILRA3, LIMD2, LINC00102,
LINC00226, LINC00311, LINC02716, LOC100128751, LOC100130458, LOC100131434, LOC100289509, LOC100505484, LOC100505768, LOC100505930, LOC100505974, LOC100506258, LOC100506926, LOC100506930, LOC100506972, LOC100507221, LOC100507254, LOC100507570, LOC100507616, LOC100616668, LOC100652825, LOC100652931, LOC284379, LOC338862, LOC340094,
LOC644794, LOC730236, LRRC74A, LSP1, LY86-AS1, MAGEE2, MAP1A, MAPK8IP3, MIR600HG, MPEG1, N4BP3, NAPSB, NFKBID, NIBAN3, NXPH4, ORAI2, PBX2, PDE4A, PDE6C, PITPNM2, POLR1A, POU2AF1, POU2F2, PPP1R9B, PRCC,
PRDM2, PRKCG, PRM3, PYHIN1, RAG1, RAG2, RAPGEF1, RASAL1, RCSD1, REC8, RELB, RELL2, RERE, RFPL1, RGS13, RGS16, RGS9, RIPOR1, RUBCNL, SCGB1C1, SCN4A, SCUBE1, SETD1A, SHCBP1L, SLAMF6,
SLC6A18, SLC7A3, SMIM11, SNX32, SPEN, SPI1, SPIB, SPICE1, SPTBN2, SSH2, TAGAP, TCF3, TCL1A, TECPR1, TERF1, TFAP4, THRSP, TLR10, TNFRSF13B, TP63, TPSD1, TRANK1, TUBB4A, WDFY4, XK,
ZBTB48, ZC3H12B, ZC3H18, ZNF296, ZNF385B, ZNF620, ZNF646, ZNF718, ZNF80, ZNF831
